Organism: Homo sapiens
Source: Harmonizome dataset HPO Gene-Disease Associations
Set type: phenotype
Association: gene-phenotype associations by mapping disease genes to disease phenotypes
Measurement: association by data aggregation

Genes (8):
ARSA ABCB4 TPI1 HK1 BPGM PKLR ALDOA GPI

Set: abnormal gallbladder physiology
A functional anomaly of the gallbladder. (Human Phenotype Ontology, HP_0012438)
Link: http://compbio.charite.de/hpoweb/showterm?id=HP:0012438
